Organism: Homo sapiens
Source: ChEA3, ARCHS4 co-expression library
Content: the 300 genes whose expression follows the factor's most closely across public RNA-seq samples

Co-expressed genes (300):
RCC2, ILF3, LMNB1, LIN28A, SF1, ZSCAN10, TRIM71, TCF3, DOT1L, JARID2, HNRNPL, ARID3B, VRTN, FUS, DNMT3B, POLE, NUP210, RAPGEF1, LRRK1, SFPQ, CECR2, RNF44, ACIN1, SEPHS1, ARID1A,
GIGYF1, MYO9B, PHC1, PODXL, PFAS, TRIM28, DAZAP1, CARMIL2, FNBP1, MYO1G, SPN, SMARCC1, DCAF15, WDFY4, SETD1A, HCFC1, CIITA, CARM1, NRROS, PRRC2A, UBTF, GATAD2A, RCOR2, SYMPK, PBX2,
SF3A2, HNRNPUL1, DSTN, HNRNPD, DOCK2, DHX37, FBXL19, DDX11, IGF2BP1, SRRM2, LMNB2, KDM2A, C13orf42, POU5F1, CARD11, CAD, CHAF1A, U2AF2, INCENP, PRR12, TAF4B, PLCXD1, HNRNPA3, HNRNPA0, PPP6R1,
EEF2, CSK, SALL2, EP300, SF3A1, NACC1, GGA2, PELP1, IL21R, EHMT2, MDN1, CHD4, CBX2, KDELR2, RAVER1, HNRNPU, KMT2D, KMT2B, HHLA1, MAN2B1, RHOC, DENND4B, CSNK1G2, ICOSLG, PARP1,
POLD1, INPP5D, PAX5, BCL2, ANP32A, SRRT, CCDC88C, MTA2, BLK, ZC3H18, CLDN6, TTC7A, TONSL, HNRNPA1, SRCAP, ABHD12B, SEPTIN9, GPC4, FCER2, VASH2, P2RY8, NFKB2, EHMT1, GGA3, AKNA,
CD22, PDE7A, LY75, PHC1P1, CLASRP, TCF20, ATXN2L, LCP1, GTPBP1, SREBF2, CD79A, SMARCD1, REXO1, NCKAP1L, N4BP3, HIGD1A, DAD1, SYNGAP1, MCM5, GRK2, IKZF1, PABPC1, UBR5, EPHA1, LENG8,
CYP2S1, POM121, HNRNPAB, NSD1, ANAPC1, NUP62, HLA-DOA, KIFC1, NUP153, TRRAP, NOP53, ZNF646, SH3BP1, PRDM14, CCAR2, CCDC88B, HNRNPM, CD59, PARVG, CHERP, FBRSL1, FBRS, ARHGAP4, GNG12, MEX3C,
PTPN6, TMC6, CYTH1, MTA1, ZMIZ2, FBN3, SMCR8, GCN1, CNOT1, DNM2, CTDP1, PPP1R16B, BAZ2A, TNFRSF8, PRPF8, TAX1BP3, IRF5, HES3, PKN1, CDC25A, DOCK8, USP7, IGF2BP3, PASK, SERBP1,
NASP, YIF1A, FZD7, CBL, ZNF589, ATXN7L3, NSD2, PTK2B, POLR1A, TYK2, MICAL1, SNRNP200, FOXN3, SH3BP2, SMARCA4, HMGA1, CD63, XPO1, PHRF1, TIFAB, MID1IP1, ARHGAP45, CLN6, ESPL1, PSIP1,
TMC8, CD19, AKAP17A, KLF13, DIDO1, PLCG1, LIMK1, RCSD1, TCOF1, ARHGAP30, TRAF1, SUGP2, SLC7A3, SCP2, YEATS2, BTAF1, SRSF2, MSH6, PSD4, NUP205, NCAPD2, ARHGEF1, ST3GAL2, SEMA6A, CAPN15,
ZNF687, STK10, ZFP42, PIK3R6, TET3, PIK3CD, TICRR, CACTIN, PRRC2B, TACC3, BMF, CHFR, PPP4R3A, FMNL3, HLA-DQA1, TMEM259, TRAF4, FAM114A1, SNRNP70, FGD2, LILRB1, ADCY7, KDM5C, APELA, ZNF609,
KPNB1, ZC3H4, UPF1, MYBBP1A, FAM53B, MKNK2, HLA-DQB1, HASPIN, S100A16, ACAP1, SSRP1, LAPTM5, CD180, EDC4, MAP4K1, MPC2, RBM12, ANKRD33B, CD37, NOP9, FMNL1, CPSF1, LARP1, BEND4, DPPA4

Transcription factor: KDM2B (lysine demethylase 2B)
